Organism: Gallus gallus
Source: Gene Ontology annotations
Aspect: biological process
Evidence codes: IBA biological aspect of ancestor

Genes annotated directly (1):
- KIF1BP (KIF1 binding protein): involved in, IBA

Further genes annotated to more specific terms (5):
- EPHA4 (EPH receptor A4)
- NFIB (nuclear factor I B)
- SLIT2 (slit guidance ligand 2)
- EPHB2 (EPH receptor B2)
- DRAXIN (dorsal inhibitory axon guidance protein)

GO term: central nervous system projection neuron axonogenesis
Generation of a long process of a CNS neuron, that carries efferent (outgoing) action potentials from the cell body towards target cells in a different central nervous system region.
Identifier: GO:0021952
Parent terms: is a central nervous system neuron axonogenesis
Child terms with annotated genes: corticospinal tract morphogenesis (2); anterior commissure morphogenesis (2); spinothalamic tract morphogenesis (1)
